# GOBP_PROTEIN_DEPHOSPHORYLATION

Organism: Mus musculus
Source: MSigDB 2026.2.Mm, GO biological process

protein dephosphorylation

Members (93):
- Ppp1cc (protein phosphatase 1 catalytic subunit gamma)
- Ptprj (protein tyrosine phosphatase receptor type J)
- Phlpp1 (PH domain and leucine rich repeat protein phosphatase 1)
- Dusp5 (dual specificity phosphatase 5)
- Dusp4 (dual specificity phosphatase 4)
- Ptprz1 (protein tyrosine phosphatase receptor type Z, polypeptide 1)
- Ctdsp2 (CTD small phosphatase 2)
- Ppp3r1 (protein phosphatase 3, regulatory subunit B, alpha isoform (calcineurin B, type I))
- Ptpru (protein tyrosine phosphatase receptor type U)
- Ppm1f (protein phosphatase 1F (PP2C domain containing))
- Cdc14b (CDC14 cell division cycle 14B)
- Dusp21 (dual specificity phosphatase 21)
- Ptpn2 (protein tyrosine phosphatase, non-receptor type 2)
- Ptpn1 (protein tyrosine phosphatase, non-receptor type 1)
- Ptpn9 (protein tyrosine phosphatase, non-receptor type 9)
- Pdxp (pyridoxal (pyridoxine, vitamin B6) phosphatase)
- Ptpn12 (protein tyrosine phosphatase, non-receptor type 12)
- Ssh1 (slingshot protein phosphatase 1)
- Dusp29 (dual specificity phosphatase 29)
- Ppm1a (protein phosphatase 1A, magnesium dependent, alpha isoform)
- Il3 (interleukin 3)
- Acp4 (acid phosphatase 4)
- Ubash3b (ubiquitin associated and SH3 domain containing, B)
- Tns2 (tensin 2)
- Timm50 (translocase of inner mitochondrial membrane 50)
- Ptpn11 (protein tyrosine phosphatase, non-receptor type 11)
- Ppp4r3b (protein phosphatase 4 regulatory subunit 3B)
- Ilkap (integrin-linked kinase-associated serine/threonine phosphatase 2C)
- Ptprc (protein tyrosine phosphatase receptor type C)
- Ppp3cc (protein phosphatase 3, catalytic subunit, gamma isoform)
- Fam220a (family with sequence similarity 220, member A)
- Ptprt (protein tyrosine phosphatase receptor type T)
- Ptprf (protein tyrosine phosphatase receptor type F)
- Dusp1 (dual specificity phosphatase 1)
- Ptprs (protein tyrosine phosphatase receptor type S)
- Ppm1m (protein phosphatase 1M)
- Ppp2r3d (protein phosphatase 2 (formerly 2A), regulatory subunit B'', delta)
- Dusp18 (dual specificity phosphatase 18)
- Ppp1ca (protein phosphatase 1 catalytic subunit alpha)
- Btrc (beta-transducin repeat containing protein)
- Ptpn6 (protein tyrosine phosphatase, non-receptor type 6)
- Sdhaf2 (succinate dehydrogenase complex assembly factor 2)
- Ctdp1 (CTD phosphatase subunit 1)
- Dusp12 (dual specificity phosphatase 12)
- Ppp3ca (protein phosphatase 3, catalytic subunit, alpha isoform)
- Stk11 (serine/threonine kinase 11)
- Ppp2r2a (protein phosphatase 2, regulatory subunit B, alpha)
- Dusp26 (dual specificity phosphatase 26)
- Dusp19 (dual specificity phosphatase 19)
- Ssh2 (slingshot protein phosphatase 2)
- Ppm1j (protein phosphatase 1J)
- Dusp2 (dual specificity phosphatase 2)
- Pten (phosphatase and tensin homolog)
- Cttnbp2nl (CTTNBP2 N-terminal like)
- Dusp11 (dual specificity phosphatase 11 (RNA/RNP complex 1-interacting))
- Ctdspl2 (CTD small phosphatase like 2)
- Pdp1 (pyruvate dehydrogenase phosphatase catalytic subunit 1)
- Ppm1g (protein phosphatase 1G (formerly 2C), magnesium-dependent, gamma isoform)
- Ppp2ca (protein phosphatase 2 (formerly 2A), catalytic subunit, alpha isoform)
- Ppp6c (protein phosphatase 6, catalytic subunit)
- Eya2 (EYA transcriptional coactivator and phosphatase 2)
- Phlpp2 (PH domain and leucine rich repeat protein phosphatase 2)
- Ppm1b (protein phosphatase 1B, magnesium dependent, beta isoform)
- Mtmr3 (myotubularin related protein 3)
- Ptprr (protein tyrosine phosphatase receptor type R)
- Fbxw11 (F-box and WD-40 domain protein 11)
- Ctdsp1 (CTD small phosphatase 1)
- Ppp4r3a (protein phosphatase 4 regulatory subunit 3A)
- Dusp6 (dual specificity phosphatase 6)
- Ppp2cb (protein phosphatase 2 (formerly 2A), catalytic subunit, beta isoform)
- Ppm1d (protein phosphatase 1D magnesium-dependent, delta isoform)
- Ppp1r12a (protein phosphatase 1, regulatory subunit 12A)
- Ppp1cb (protein phosphatase 1 catalytic subunit beta)
- Eya1 (EYA transcriptional coactivator and phosphatase 1)
- Mprip (myosin phosphatase Rho interacting protein)
- Dusp7 (dual specificity phosphatase 7)
- Ptpn5 (protein tyrosine phosphatase, non-receptor type 5)
- Ppp5c (protein phosphatase 5, catalytic subunit)
- Ptpn13 (protein tyrosine phosphatase, non-receptor type 13)
- Ptpn7 (protein tyrosine phosphatase, non-receptor type 7)
- Dusp3 (dual specificity phosphatase 3 (vaccinia virus phosphatase VH1-related))
- Ctdnep1 (CTD nuclear envelope phosphatase 1)
- Nceh1 (neutral cholesterol ester hydrolase 1)
- Pdp2 (pyruvate dehydrogenase phosphatase catalytic subunit 2)
- Mtm1 (X-linked myotubular myopathy gene 1)
- Ptpn22 (protein tyrosine phosphatase, non-receptor type 22 (lymphoid))
- Ppm1e (protein phosphatase 1E (PP2C domain containing))
- Bcl2 (B cell leukemia/lymphoma 2)
- Ppp2r1a (protein phosphatase 2, regulatory subunit A, alpha)
- Ppp3cb (protein phosphatase 3, catalytic subunit, beta isoform)
- Ptprk (protein tyrosine phosphatase receptor type K)
- Epm2a (epilepsy, progressive myoclonic epilepsy, type 2 gene alpha)
- Eya3 (EYA transcriptional coactivator and phosphatase 3)

Exact source: GO:0006470
